Kinase: MAPK1 (mitogen-activated protein kinase 1)
Organism: Homo sapiens
Source: KEA3, HIPPIE library
Content: binding partners from HIPPIE

Interacting proteins (369):
AATF, AAVS1, ABCE1, ACP3, ADAM15, ADAM17, ADAMTS13, AGO2, AGTR1, AKT1, ALK, AR, ARHGAP9, ARHGEF2, ARPC5, ARRB1, ARRB2, ATF1, ATF2, ATP1A1, ATP6V1D, BAG2, BANP, BARD1, BCL2,
BCL2L1, BCL2L11, BCL3, BCL6, BECN1, BLVRA, BRAF, BRCA1, C1QBP, CACYBP, CAD, CALCOCO1, CAPN2, CASP8, CASP9, CAV1, CCDC6, CCND1, CD19, CDC25A, CDC25B, CDC25C, CDK4, CDT1, CDX2,
CEBPB, CENPE, CEP131, CEP350, CEP55, CHEK1, CHEK2, CIITA, CILK1, CITED2, CKLF, COPS5, COPS6, CREB1, CREBBP, CRKL, CRP, CSNK2A1, CSTA, CTSD, CUEDC2, CUL3, CUL7, DAPK1, DCC,
DCUN1D1, DDX5, DES, DGCR8, DUS1L, DUS2, DUS3L, DUS4L, DUSP12, DUSP19, DUSP22, DUSP5, DUSP6, DUSP7, DUSP9, ECT2, EEF2K, EFTUD2, EGFR, EGLN3, ELAVL1, ELK1, ELK4, ENAH, EP300,
EPOR, ERF, ESR1, ESR2, ETS1, ETV1, FCGR2B, FERMT2, FGF5, FHL2, FHL3, FOS, FOXO3, FRS2, FRS3, GAB1, GAB2, GABRR1, GADD45A, GAPDH, GATA1, GATA2, GATA4, GJA1, GMFB,
GNPTAB, GORASP2, GRB10, GRB2, GSK3B, GSTP1, GTF2I, HDAC4, HDAC6, HECTD3, HEXIM1, HIF1A, HMGB1, HMMR, HNF4A, HNRNPA0, HNRNPL, HNRNPR, HSCB, HSF1, HSF4, HSP90AA1, HSPB1, ID2, IFI35,
IFNAR1, ILKAP, INSR, IQGAP1, IRS1, ITGAV, ITGB6, ITPK1, JUN, JUND, KDR, KHDRBS1, KLF11, KRAS, KRT8, KSR1, KSR2, LAMTOR3, LCK, LIFR, LIMK1, LIPE, LMNB2, LRPAP1, LSP1,
LYAR, LYN, MAFA, MAP2K1, MAP2K2, MAP2K4, MAP2K6, MAP2K7, MAP3K1, MAP3K10, MAP3K3, MAPK1, MAPK11, MAPK12, MAPK14, MAPK3, MAPK8, MAPKAPK5, MBP, MCL1, MCM2, MDM2, MITF, MKNK1, MKNK2,
MOV10, MTIF3, MTPN, MYB, MYC, NAV1, NCOA1, NCOA3, NDE1, NEB, NEDD8, NEFH, NEK2, NGFR, NHERF1, NKX2-1, NOTCH1, NOXA1, NR3C1, NR4A1, NRL, NTMT1, NTRK1, NTRK3, NUP153,
NXF1, OTUB1, PABPC1, PACSIN3, PAK1, PAK2, PARN, PARP1, PAX5, PDCD6IP, PDE4D, PEA15, PEBP1, PECAM1, PGR, PHC2, PIAS2, PINX1, PKM, PLA2G4A, PLAT, PLCB1, PLEKHA7, PLK1, PLK3,
PML, PPARA, PPARG, PPID, PPM1A, PPP1CA, PPP1CC, PPP1R9B, PPP2CA, PPP2R5B, PPP2R5C, PRDX6, PRKCD, PRKCE, PRKCZ, PRPSAP1, PTGDR, PTPDC1, PTPN1, PTPN5, PTPN7, PTPRB, PTPRE, PTPRF, PTPRH,
PTPRJ, PTPRR, PTTG1, PXN, RABGEF1, RAF1, RARA, RB1, RCSD1, RELA, REST, RET, RGS19, RMDN3, RPS6KA2, RPS6KA3, RPS6KB1, RPTOR, RRM2, RXRA, RYK, SCNN1G, SCRIB, SFPQ, SH2D1A,
SH2D3C, SHC1, SINHCAF, SLC9A1, SMAD1, SMAD2, SMAD3, SMAD4, SMNDC1, SNAI1, SNCA, SNCG, SORBS3, SOS1, SP1, SPRY2, SQSTM1, SRC, SREBF1, SREBF2, SRF, STAB2, STAT3, STAT5A, STAT5B,
STYX, SYK, SYNE2, TCF3, TFCP2, TGIF1, TH, THAP12, TIAL1, TNFRSF1A, TNFRSF25, TNFSF11, TNIK, TNIP1, TNIP2, TNKS2, TOB1, TOP2A, TP53, TP53BP1, TPR, TRAP1, TRIM25, TRIM28, TRIM29,
TSC2, TTN, UBE2J1, UBE3A, UBR5, UBTF, VAV1, VCAM1, VDAC1, VDR, WASF1, WDR83, WWOX, XPO1, XPO6, YBX1, YWHAZ, ZC3HC1, ZFP36L1
